# serine decarboxylase activity

Organism: Arabidopsis thaliana
Source: Gene Ontology annotations
Aspect: molecular function
Evidence codes: EXP inferred from experiment; IBA biological aspect of ancestor; IDA direct assay; IEA electronic annotation

Catalysis of the reaction: H+ + L-serine = ethanolaminium(1+) + carbon dioxide.

Genes annotated directly (1):
- EMB1075 (Pyridoxal phosphate (PLP)-dependent transferases superfamily protein): enables, EXP PMID:11461929; IDA PMID:39287621; IBA; IEA

Identifier: GO:0102705
Parent terms: is a carboxy-lyase activity
